# positive regulation of transmission of nerve impulse (GO:0051971)

Organism: Mus musculus
Source: miEAA, GO Annotations indirect mature

microRNAs (36):
- mmu-miR-3471
- mmu-miR-181b-5p
- mmu-miR-3087-3p
- mmu-miR-150-5p
- mmu-miR-3110-5p
- mmu-miR-758-3p
- mmu-miR-3470b
- mmu-miR-145a-5p
- mmu-miR-1971
- mmu-miR-710
- mmu-miR-466k
- mmu-miR-344c-3p
- mmu-miR-5127
- mmu-miR-98-5p
- mmu-miR-1981-5p
- mmu-miR-105
- mmu-miR-223-3p
- mmu-miR-125b-2-3p
- mmu-miR-466d-5p
- mmu-miR-142a-3p
- mmu-miR-5125
- mmu-miR-878-5p
- mmu-miR-410-5p
- mmu-miR-291a-3p
- mmu-let-7i-5p
- mmu-miR-302b-3p
- mmu-miR-146a-5p
- mmu-miR-466l-5p
- mmu-miR-344-3p
- mmu-miR-294-3p
- mmu-miR-466i-5p
- mmu-miR-302d-3p
- mmu-miR-302a-3p
- mmu-miR-295-3p
- mmu-miR-509-5p
- mmu-miR-1927
